Pick Disease of the Brain
Homo sapiens, DisGeNET, all sources

UMLS: C0236642
Class: Disease or Syndrome

Score 0.3 or more (2):
MAPT, PSEN1

Score 0.1 to 0.3 (11):
- APOE (apolipoprotein E)
- FUS (FUS DNA/RNA binding protein)
- GRN (granulin precursor)
- IGFALS (insulin like growth factor binding protein acid labile subunit)
- SOD1 (superoxide dismutase 1)
- VCP (valosin containing protein)
- TARDBP (TAR DNA binding protein)
- CHMP2B (charged multivesicular body protein 2B)
- TREM2 (triggering receptor expressed on myeloid cells 2)
- TMEM106B (transmembrane protein 106B)
- C9orf72 (C9orf72-SMCR8 complex subunit)

Score below 0.1, mostly text-mined (200):
NEFL, TBK1, EIF4G2, PRNP, PSMD2, SQSTM1, CFDP1, GEMIN4, APP, SNCA, CHCHD10, CSF2, LAMC2, UBQLN2, PSEN2, OPTN, CCNF, GRIA3, MSMB, PFN1, MAPK8, PSPN, PSPH, REG1A, SFPQ,
STXBP3, TIA1, RIDA, CHCHD2, BPIFA2, STH, BDNF, CASP2, CASP3, CHI3L1, ATF2, CRK, MAPK14, GAP43, GDNF, HTT, HNRNPA1, HNRNPA2B1, NEFM, NEFH, PIN1, MAPK1, MAPK9, PTBP1, RAN,
ATXN2, AIMP2, GRAP2, PRDX6, TOMM40, AHSA1, SMUG1, RNF19A, POLDIP2, HPGDS, ACTB, ADORA1, ALB, APOC1, APOD, BCHE, BRCA1, FMNL1, CDK1, CDC42, CDK5, CEACAM4, CHRNA4, CKB, CSNK1D,
DCT, DCTN1, DLD, DNAH8, DPP6, DYRK1A, ERBB4, EWSR1, EXT1, EXT2, F11, FLNC, FMR1, GABRB2, OPN1MW, GFAP, GGT1, GSK3B, HCRT, HLA-DRB1, HNMT, HSPA4, IGF1, IRS1, ITGB2,
KIF5A, LAD1, MAOA, MMP2, MMP9, MSI1, CEACAM6, NFKB2, NGF, NONO, NOTCH3, NRGN, PRDX1, PCBP2, SERPINF1, PGF, PHF1, SERPINI1, PRRX1, POLD1, PRKAR1B, MAPK3, RANBP2, RPS25, SORT1,
SRSF4, SLC6A4, SMARCA1, SP1, PRDX2, TNF, TRP-AGG2-6, UBB, WNT5A, AAAS, PABPN1, TAF15, BAP1, SRSF9, NAPG, RAB29, HAP1, MAP3K14, INA, ITM2B, MAP4K4, EIF2AK3, SLC25A27, NPEPPS, MATR3,
SCRN1, WASHC5, SIGMAR1, TUBB3, PDLIM5, TSBP1, RNPS1, PRDX3, CIT, PARK7, DKK1, UNC13A, SRRM2, L3MBTL1, SPAG8, CSDC2, RBMS3, RBMX, PCSK1N, RMDN1, PRRX2, SLC25A38, RMDN3, SYBU, VPS35,
PNO1, SMURF1, SH3RF1, PTBP2, MAK16, CHRFAM7A, FOXP2, LRRK2, RMDN2, PTCRA, MFSD8, NEAT1, FBXW10B, KMT5A, MIR127, GGTLC5P, HNRNPA1P10, MIR659, GGTLC3, POTEF, GGT2P, OPN1MW2, GGTLC4P, AAA1, OPN1MW3
